Ornithine transcarbamylase deficiency
Homo sapiens, Enrichr library Rare Diseases AutoRIF ARCHS4 Predictions

Set type: genes associated with a disease
Resource: https://amp.pharm.mssm.edu/geneshot/

Genes (200):
A1CF A2M AADAC ABCB4 ABCC2 ABCG5 ABCG8 ACOT12 ACOX2 ACSM2B ACSM5 ADH1A ADH1C ADH4 ADH6 AFM AGT AGXT AGXT2 AHSG AKR1C4 ALB ALDH4A1 AMBP ANG
ANGPTL3 AOX1 APCS APOA2 APOA5 APOC1 APOC2 APOC3 APOC4-APOC2 APOH ARG1 ASGR1 ASGR2 ASL ATRN BAAT BHMT2 C2 C2orf72 C3 C3P1 C4A C4B C4BPA C5
C6 C8A C8B C9 CERS2 CES2 CFB CFH CFHR2 CFHR3 CFHR4 CFHR5 CFI CLUH CPB2 CREB3L3 CYP27A1 CYP2C18 CYP2C8 CYP2C9 CYP2D6 CYP2E1 CYP2J2 CYP4A11 CYP4A22
CYP4F12 CYP4F2 CYP8B1 DPYS EHHADH ENTPD5 EPHX1 F11 F12 F13B F2 F5 F7 F9 FABP1 FGA FGB FGG FGL1 FMO3 FMO5 FTCD G6PC1 GJB1 GLUD1
GLYCTK GPT GYS2 HAO1 HAO2 HGD HGFAC HNF4A HP HPD HPN HPR HPX HRG HSD17B6 HYAL1 INHBC ITIH1 ITIH2 ITIH3 ITIH4 KHK KNG1 MAOB MAT1A
MBL2 MGAT4B MOGS MST1 MST1P2 MTARC2 MTND4P20 MTTP NAT2 NR1H4 NR1I2 NUCB1 OAF ORM1 ORM2 OTC P4HB PAH PC PCK1 PCK2 PCYT2 PLA2G12B PLG PLGLB2
PON1 POR PROC PRODH2 RBP5 RP11-400G3.5 RP4-608O15.3 RP5-966M1.6 RRBP1 SAA4 SDS SEC16B SELENOP SEMA4G SEPHS2 SERPINA1 SERPINA11 SERPINA4 SERPINA5 SERPINA7 SERPINC1 SERPIND1 SERPINF2 SHMT1 SLC22A1
SLC22A7 SLC25A47 SLC27A2 SLC28A1 SLC2A2 SLC38A3 SLC39A14 SLC39A7 SLCO1B1 SMLR1 TDO2 TF TFR2 TM4SF5 TMBIM1 TMEM63B TMPRSS6 TST UGT1A3 UGT1A4 UGT2B10 UGT2B4 UGT2B7 UROC1 VTN
